Organism: Rattus norvegicus
Source: Rat Genome Database, Mammalian Phenotype annotations

Genes whose perturbation gives this phenotype (1):
- Tyr (tyrosinase): PMID:23409244; PMID:15760344

Phenotype: absent coat pigmentation
fur or hair is devoid of coloration and appears white
Identifier: MP:0005171
Synonyms: absent hair pigmentation; albino coat; lack of coat pigmentation
Parent terms: is a abnormal coat/hair pigmentation
